Organism: Homo sapiens
Source: DSigDB
Evidence: approved drug, PubChem bioassay activity

Targets (3):
- ADRA2A (adrenoceptor alpha 2A)
- ADRA2B (adrenoceptor alpha 2B)
- ADRA2C (adrenoceptor alpha 2C)

Compound: Tizanidine hydrochloride
